Gene list: Secretory Progenitor cell:Small Intestine
Species: Homo sapiens
Database: Enrichr library CellMarker Augmented 2021
Set type: marker genes of a cell type
Resource: http://biocc.hrbmu.edu.cn/CellMarker/

Genes (42):
BANK1 COL9A3 C10orf126 EZH1 ZNF662 HTR1D SRPX2 ZNF385B LAMA1 ZNF23 FADS6 POU2AF1 CC2D2A OGFRL1 GLIS3 TMEM201 CCDC146 EPHA10 EVC2 GABRB2 SYT16 CACNB4 CSN2 BCAM LHX9
KIF1A KCNQ2 FOXD2 CHD5 ADAMTS16 ABCA7 CHM MX1 SV2B TCEANC2 KCNT2 AMER3 GAD2 C12orf71 HCN1 PTPN13 GNAO1
